Organism: Mus musculus
Source: Gene Ontology annotations
Aspect: molecular function
Evidence codes: IDA direct assay; IEA electronic annotation; ISO sequence orthology; ISS sequence or structural similarity

Genes annotated directly (2):
- Slc13a1 (solute carrier family 13 (sodium/sulfate symporters), member 1): enables, IDA PMID:10766815
- Ucp2 (uncoupling protein 2 (mitochondrial, proton carrier)): enables, ISS; IEA; ISO

Genes annotated directly: enables, IEA (7):
- Slc26a1 (solute carrier family 26 (sulfate transporter), member 1)
- Slc26a11 (solute carrier family 26, member 11)
- Slc26a2 (solute carrier family 26 (sulfate transporter), member 2)
- Slc26a3 (solute carrier family 26, member 3)
- Slc26a4 (solute carrier family 26, member 4)
- Slc26a5 (solute carrier family 26, member 5)
- Slc26a6 (solute carrier family 26, member 6)

Further genes annotated to more specific terms (2):
Slc13a4, Slc26a8

GO term: secondary active sulfate transmembrane transporter activity
Enables the secondary active transfer of sulfate from one side of a membrane to the other. Secondary active transport is the transfer of a solute across a membrane, up its concentration gradient. The transporter binds the solute and undergoes a series of conformational changes. Transport works equally well in either direction and is driven by a chemiosmotic source of energy. Secondary active transporters include symporters and antiporters.
Identifier: GO:0008271
Synonyms: secondary active sulphate transmembrane transporter activity; sulphate porter activity
Parent terms: is a sulfate transmembrane transporter activity; is a secondary active transmembrane transporter activity
Child terms with annotated genes: sulfate:proton symporter activity (1); sodium:sulfate symporter activity (2); sulfate:bicarbonate antiporter activity (2); sulfate:chloride antiporter activity (1)
